Organism: Homo sapiens
Source: miEAA, miRTarBase mature

microRNAs (21):
hsa-miR-26b-5p, hsa-miR-3155a, hsa-miR-3155b, hsa-miR-3187-3p, hsa-miR-3663-5p, hsa-miR-378a-5p, hsa-miR-3923, hsa-miR-4435, hsa-miR-4701-5p, hsa-miR-4755-3p, hsa-miR-4781-3p, hsa-miR-484, hsa-miR-513c-5p, hsa-miR-514b-5p, hsa-miR-548s, hsa-miR-554, hsa-miR-588, hsa-miR-6131, hsa-miR-6815-3p, hsa-miR-6843-3p, hsa-miR-6848-3p

microRNA set: WDR91
